Organism: Homo sapiens
Source: ChEA3 tissue library, heart
Content: genes co-expressed with the factor in samples of this tissue

Co-expressed genes (300):
ACBD7, RPS6KA5, NIBAN3, SLC35E3, CFAP74, GCNT3, GSG1, SEC14L6, RP3-499B10.3, KB-1980E6.2, SLC27A5, SGK3, AK7, RIMKLBP2, RP11-820K3.3, ATP10B, HMGB1P8, RP11-386I23.1, TNFRSF9, CASP8, FRMPD1, CCDC125, SLC51A, CATSPERG, GSDMA,
KLK10, SPATA21, GALR1, ACTG1P9, RP11-402K9.1, SLC26A8, RP11-270M14.1, ETF1P2, SLC9A4, CIROZ, CCL28, TYW5, ANKRD36BP2, PCDHA9, AC008686.1, AC083899.1, FAM9B, DYNC2LI1, CLLU1, PLEKHD1, NTRK3, AMDHD1, AP003068.18, RP13-130D24.1, MS4A4E,
SPATA31C1, RPL21P135, LRTOMT, POLN, C4orf36, SCML4, LAX1, MAP3K15, ACER3, GALK2, ANKMY1, PDILT, PNPLA1, RP11-1016B18.1, MDS2, GFRAL, RPS11P6, DISP1, KCNV2, USP9YP3, SHC1P2, KRT18P59, CNBD2, TTPA, TP53AIP1,
SULT1C4, SWSAP1, MPZL3, ARHGAP42P4, TDRD12, RP11-331G2.6, SLC6A11, RP11-160H12.3, CKAP2P1, PATE1, PPP1R26P2, RP11-98P2.1, SLC25A38P1, ZNF33CP, RP11-294C11.8, GAPDHP20, RP11-28O3.1, AGGF1P3, OR7D1P, KRT76, RP11-72M10.8, SIGLEC21P, RP11-15H7.2, OR11H6, OR14C36,
DDX6P2, KRTAP5-5, AC009518.2, OPN1MW, DUX4L19, AC007551.2, MZB1, RP11-52B19.10, RPSAP5, PKMP5, TNRC18P3, RPSAP69, UBASH3A, CHIAP2, C12orf76, OTOG, UPP2, AP1S3, KRT8P11, RAET1E, HSP90AA2P, SLC7A14, RAET1K, UGT1A10, PSG6,
CFAP46, CPB2, CD70, RP11-334E6.2, FRMPD2B, ZCWPW2, ZNF419, TEX101, SDR42E1, EVPL, TSSK1A, RNASE10, STAR, CACNA1B, KLF2P4, ELAPOR1, GNG3, SPC25, FAM90A24, FCGR3B, MUC20P1, GCM1, OTOA, MROH8, IL1R2,
TENM1, FUT3, CLCN2, PSTPIP1, TULP2, IFT20, DEF6, RGS8, ARSK, REXO1L1P, ADH4, ABCC2, TSPAN19, KCNAB3, RP11-526A4.1, IKBKE, TGFA, EYS, P2RX3, SLC38A11, NFKBIB, KCNC2, INPP5F, RP11-345J4.3, ABC7-42404400C24.1,
ZFR2, SGO2, TREM1, PRKD3, PRDM7, MAGIX, CXCL16, SMCR8, MANSC1, CDH15, RNF212, NEK2, TAF8, ST7L, MTBP, MRI1, SANBR, ARHGAP8, RP11-586D19.1, VRK2, TAOK2, ZNF585A, B3GALT1, NOS2P3, AP1G1,
MMP8, FBXO24, EEF1A1P4, ADARB1, BMP8B, FAM161A, KCNJ10, RP11-212P7.1, CD101, RP11-347C12.3, ZNF253, USP54, IL7R, DCDC1, TMEM191C, STAP2, MPPED1, ZNF765, CAMK1G, TRPV4, DDX25, MAP1LC3C, THADA, SDCCAG8, GPN2,
CACNA1A, APOBEC3G, ANKRD36B, CTD-3105H18.18, MUC13, RP11-451G4.2, SLIRP, GIMAP2, EMC4, ZNF114, NAV3, C16orf95, HLA-DQB1, ZNF677, SLC16A2, KRT15, RP11-484L7.2, INIP, CEP76, MFSD2B, HDDC3, PRELID3A, C16orf89, PLD6, CC2D1A,
TRIQK, BRPF1, CINP, PSD4, CEP41, SPINK9, ZNF724, CTRL, TRPV1, C1orf216, MGMT, TSSC2, ZNF440, RAP1GAP, COQ7, LY75-CD302, RPAP2, PROSER3, HERPUD2, DUSP19, HK3, TSPEAR, DHODH, DCAF16, SIGLEC14,
TWIST1, C5AR2, USP33, MKRN1, SLC19A3, SIPA1L3, KPNA5, PPP6C, ZNF566, ZNF439, NEIL3, NT5DC3, NAAA, GMIP, CD40, MYO7A, L2HGDH, USP19, CNTN1, SLC36A4, KIF18B, SMOX, MIPOL1, ARHGEF39, TMEM68

Transcription factor: ZNF556 (zinc finger protein 556)
